Gene list: ribonucleoprotein complex disassembly (GO:0032988)
Species: Saccharomyces cerevisiae
Database: YeastEnrichr library GO Biological Process 2018
Set type: genes annotated to a Gene Ontology biological process

Genes (14):
- DOM34 (ribosome dissociation factor DOM34)
- SPP382 (mRNA splicing protein SPP382)
- YCL001W-A (uncharacterized protein)
- PRP22 (DEAH-box ATP-dependent RNA helicase PRP22)
- DED1 (DEAD-box ATP-dependent RNA helicase DED1)
- PRP43 (DEAH-box ATP-dependent RNA helicase PRP43)
- YCL001W-B (uncharacterized protein)
- RLI1 (Fe-S cluster-binding ribosome biosynthesis protein)
- MEF2 (mitochondrial elongation factor MEF2)
- NTR2 (Ntr2p)
- CWC23 (U2-type spliceosomal complex subunit CWC23)
- SSA1 (Hsp70 family ATPase SSA1)
- HSP104 (chaperone ATPase HSP104)
- HBS1 (ribosome dissociation factor GTPase HBS1)
